positive regulation of type I interferon production
Xenopus tropicalis, Gene Ontology annotations

Any process that activates or increases the frequency, rate, or extent of type I interferon production. Type I interferons include the interferon-alpha, beta, delta, episilon, zeta, kappa, tau, and omega gene families.

Identifier: GO:0032481
Synonyms: positive regulation of type I IFN production; up regulation of type I interferon production; up-regulation of type I interferon production; upregulation of type I interferon production
Parent terms: is a positive regulation of cytokine production; is a regulation of type I interferon production
Regulates: positively regulates type I interferon production
Child terms with annotated genes: positive regulation of interferon-alpha production (2); positive regulation of interferon-beta production (4)
Aspect: biological process
Evidence codes: IBA biological aspect of ancestor; IEA electronic annotation

Genes annotated directly (1):
- sting1 (stimulator of interferon response cGAMP interactor 1): acts upstream of or within, IEA | involved in, IBA

Genes annotated directly: involved in, IBA (4):
cgas ikbke LOC101733659 tbk1

Further genes annotated to more specific terms (3):
- mavs (mitochondrial antiviral signaling protein)
- hspd1 (heat shock protein family D (Hsp60) member 1)
- tlr3 (toll like receptor 3)
